cellular oxidant detoxification
Schizosaccharomyces pombe, Gene Ontology annotations

Any process carried out at the cellular level that reduces or removes the toxicity superoxide radicals or hydrogen peroxide.

Identifier: GO:0098869
Parent terms: is a cellular detoxification
Child terms with annotated genes: removal of superoxide radicals (7); cellular detoxification of hydrogen peroxide (6)
Aspect: biological process
Evidence codes: IC inferred by curator; IEA electronic annotation; ISM sequence model

Genes annotated directly (6):
- fmp40 (adenylyltransferase): involved in, IC
- gst4 (glutathione S-transferase): involved in, IC
- pgr1 (glutathione reductase Pgr1;glutathione-disulfide reductase Pgr1): involved in, IC PMID:9287302
- pmp20 (thioredoxin-related chaperone Pmp20): involved in, IEA
- pxp2 (carboxymuconolactone decarboxylase-like protein, Pxp2): involved in, ISM
- srx1 (sulfiredoxin): involved in, IEA

Further genes annotated to more specific terms (13):
bcp1, but1, ctt1, gpx1, grx2, gst3, sod1, sod2, SPOM_SPBC16A3.14, SPOM_SPBC3H7.04, tpx1, trr1, trx1
